Organism: Gallus gallus
Source: miRDB v6.0
Method: targets predicted by MirTarget, scored from 50 to 100; a score above 80 is most likely real

Predicted targets, score 80 to 90 (19):
GRPEL2, XKR6, TCF12, RIMS1, SLC25A33, FRMD4B, KIAA0513, SLC35A1, GLUL, TSPAN2, CCSER1, NEDD1, SMARCC1, MYO7A, FAM78B, YWHAZ, SEC24A, KIAA0930, LRP8

Predicted targets, score 90 to 100 (8):
LOXL2, ELAVL4, UBE2E2, LDHB, ISL2, DNAJC21, CHSY1, WDR91

Transcript models since retired from RefSeq, score 80 or more (14):
XM_015290950, XM_015280882, XM_015276816, XM_015295865, XM_015279023, XM_015280203, XM_015290952, XM_015297154, XM_015290948, XM_015284830, XM_415449, XM_015293618, XM_015276629, XM_015276814

microRNA: gga-miR-375
